regulation of establishment of endothelial barrier
Canis lupus familiaris, Gene Ontology annotations

Any process that modulates the frequency, rate or extent of establishment of endothelial barrier.

Identifier: GO:1903140
Parent terms: is a regulation of endothelial cell development
Regulates: regulates establishment of endothelial barrier
Child terms with annotated genes: negative regulation of establishment of endothelial barrier (2); positive regulation of establishment of endothelial barrier (5)
Aspect: biological process
Evidence codes: IEA electronic annotation

Genes annotated directly: involved in, IEA (4):
IKBKB, IL1B, TNF, VCL

Further genes annotated to more specific terms (7):
ADD1, CDH5, CLDN5, PROC, RHOB, S1PR2, S1PR3
